# response to lithium ion

Organism: Caenorhabditis elegans
Source: Gene Ontology annotations
Aspect: biological process
Evidence codes: IMP mutant phenotype

Any process that results in a change in state or activity of a cell or an organism (in terms of movement, secretion, enzyme production, gene expression, etc.) as a result of a lithium (Li+) ion stimulus.

Genes annotated directly (4):
- gcy-22 (Receptor-type guanylate cyclase gcy-22): involved in, IMP PMID:19523832
- gcy-14 (Receptor-type guanylate cyclase gcy-14): involved in, IMP PMID:19523832
- che-1 (C2H2-type domain-containing protein;Transcription factor che-1): involved in, IMP PMID:19523832
- gcy-1 (Receptor-type guanylate cyclase gcy-1): involved in, IMP PMID:19523832

Identifier: GO:0010226
Parent terms: is a response to metal ion
